MTHFS
Homo sapiens, miEAA, miRTarBase mature

microRNAs (2):
hsa-miR-1-3p, hsa-miR-26b-5p
